RNA (guanine-N7)-methylation
Mus musculus, Gene Ontology annotations

The addition of a methyl group to the N7 atom in the base portion of a guanine nucleotide residue in an RNA molecule.

Identifier: GO:0036265
Parent terms: is a RNA methylation
Child terms with annotated genes: rRNA (guanine-N7)-methylation (2); tRNA (guanine-N7)-methylation (3); RNA 5'-cap (guanine-N7)-methylation (3)
Aspect: biological process
Evidence codes: IBA biological aspect of ancestor; IEA electronic annotation; ISO sequence orthology

Genes annotated directly (2):
- Mettl1 (methyltransferase 1, tRNA methylguanosine): involved in, IBA; IEA; ISO
- Wdr4 (WD repeat domain 4): involved in, IEA

Further genes annotated to more specific terms (6):
Akt1, Bud23, Ramac, Ramacl, Rnmt, Trmt112
